Organism: Rattus norvegicus
Source: Gene Ontology annotations
Aspect: biological process
Evidence codes: IBA biological aspect of ancestor; IEA electronic annotation; ISO sequence orthology; ISS sequence or structural similarity

Genes annotated directly (4):
- Akirin2 (akirin 2): acts upstream of positive effect, ISS; ISO
- Cul3 (cullin 3): involved in, ISS; IEA; ISO
- Klhl15 (kelch-like family member 15): involved in, ISS; IBA; IEA; ISO
- Ubr5 (ubiquitin protein ligase E3 component n-recognin 5): involved in, ISS; ISO

GO term: nuclear protein quality control by the ubiquitin-proteasome system
A protein quality control pathway that results in the breakdown of misfolded, damaged or unassembled proteins via a mechanism in which the proteins are ubiquitinated, and then targeted to nuclear proteasomes for degradation.
Identifier: GO:0071630
Synonyms: nucleus-associated proteasomal ubiquitin-dependent protein breakdown; nucleus-associated proteasomal ubiquitin-dependent protein catabolism; nucleus-associated proteasomal ubiquitin-dependent protein degradation; ubiquitin-dependent catabolism of misfolded proteins by nucleus-associated proteasome
Parent terms: is a protein quality control for misfolded or incompletely synthesized proteins; is a proteasome-mediated ubiquitin-dependent protein catabolic process; part of cellular response to misfolded protein
